Organism: Homo sapiens
Source: GenCC gene-disease validity submissions

Genes (1):
- CYB5A: definitive (autosomal recessive, ClinGen) PMID:8168836 PMID:20080843; strong (autosomal recessive, Labcorp Genetics (formerly Invitae)) PMID:8168836 PMID:20080843

Disease: methemoglobinemia type 4
Identifier: MONDO:0009605
